creatine transmembrane transporter activity (GO:0005308)
Mus musculus, miEAA, GO Annotations indirect mature

microRNAs (28):
mmu-miR-149-5p mmu-miR-34b-5p mmu-miR-466m-3p mmu-miR-1298-5p mmu-miR-466b-3p mmu-miR-466c-3p mmu-miR-466a-3p mmu-miR-5129-5p mmu-miR-137-3p mmu-miR-664-3p mmu-miR-362-3p mmu-miR-466m-5p mmu-miR-466j mmu-miR-466i-3p mmu-miR-466d-3p mmu-miR-669m-5p mmu-miR-297b-3p mmu-miR-467g mmu-miR-466f-3p mmu-miR-329-3p mmu-miR-1b-5p mmu-miR-19b-3p mmu-miR-466o-3p mmu-miR-491-5p mmu-miR-466p-3p
mmu-miR-466e-3p mmu-let-7b-5p mmu-miR-466h-5p
